Organism: Xenopus tropicalis
Source: Gene Ontology annotations
Aspect: biological process
Evidence codes: ISS sequence or structural similarity

Genes annotated directly (1):
- cul3 (cullin 3): acts upstream of or within, ISS

GO term: embryonic cleavage
The first few specialized divisions of an activated animal egg.
Identifier: GO:0040016
Parent terms: is a cell division; part of embryo development
